Organism: Mus musculus
Source: Enrichr library MGI Mammalian Phenotype 2017
Set type: genes associated with a phenotype

Genes (11):
- Agr2 (anterior gradient 2)
- Ca6 (carbonic anhydrase 6)
- Tnfrsf1a (tumor necrosis factor receptor superfamily, member 1a)
- Nfkb1 (nuclear factor of kappa light polypeptide gene enhancer in B cells 1, p105)
- Ccr6 (C-C motif chemokine receptor 6)
- Itgb7 (integrin beta 7)
- Prkcz (protein kinase C, zeta)
- Nkx2-3 (NK2 homeobox 3)
- Bcl3 (B cell leukemia/lymphoma 3)
- Tnfrsf13b (tumor necrosis factor receptor superfamily, member 13b)
- Nfkb2 (nuclear factor of kappa light polypeptide gene enhancer in B cells 2, p49/p100)

Gene list: MP:0002389 abnormal Peyer's patch follicle morphology
